# ZNF724 (zinc finger protein 724)

Organism: Homo sapiens
Source: ChEA3, GTEx co-expression library
Content: the 300 genes whose expression follows the factor's most closely across GTEx samples

Co-expressed genes (299):
WDHD1, XRCC2, RUMY4, MKI67, RUMY2, EXO1, ESCO2, RAD51AP1, GINS4, SGO1, KIF14, MAD2L1, FANCB, ZNF695, ATAD5, PRR11, ERCC6L, E2F7, TYMS, POLQ, NCAPG, CENPI, MCM2, CENPE, BORA,
CENPK, MND1, SMC2, FAM111B, RAD54B, FBXO5, BRCA2, NEIL3, NUSAP1, CIP2A, RFC3, CENPA, KIF20B, SKA1, STIL, NCAPD2, SPC25, KIFC1, KIF11, ASPM, EME1, CCNA2, LINC01572, CHEK1, ALG10,
PAICS, DLGAP5, CDK1, RRM2, MCM10, RUMY1, HMMR, PCLAF, ARHGAP11A, NCAPG2, POLE2, MELK, SHCBP1, WDR76, HELLS, HJURP, DEPDC1B, CKAP2L, DTL, PCNA, PIF1, NDC80, MTFR2, GTSE1, SKA3,
CENPF, CLSPN, ORC6, SLX4IP, CEP55, PPAT, CENPM, C5orf34, KIF18B, TPX2, KIF4A, MASTL, CENPH, GINS2, NDC1, CDC6, POP1, ORC1, ZWINT, AURKB, BUB1, C4orf46, BRIP1, PRIM1, FEN1,
IRF4, UBE2C, CCNB1, ALG10B, CDT1, CSTF3-DT, SPC24, CDCA8, SNORD17, CD70, TOPBP1, TMPO, SMC4, CCNF, MCM4, MCM6, TTF2, ZNF492, BUB1B, TEDC2, NCAPH, ITGA4, RFC5, PIMREG, STAT1,
ENO1, KIF23, ANAPC1, TUBB, TOP2A, PLK4, RFC4, PRC1, SASS6, BTLA, TNFRSF13B, DSCC1, NRAS, LINC01775, HASPIN, KIF18A, CD80, POMK, CLECL1, RAN, MMS22L, RPL22L1, LINC01694, EED, LY75,
CENPL, SLAMF1, BRCA1, TIPIN, ANKRD33B, PGBD4, MCM3, RAD18, CKAP2, NPM1, TCF19, IGF2BP3, DARS2, BUB3, CLEC17A, LMNB2, SNRPD1, GPR15, NUP205, SCARNA22, TLR7, MYBL2, UBE2T, ECT2, TFDP1,
FANCI, PAX5, EML2-AS1, SLAMF7, BIRC5, SLC16A1-AS1, MIR155HG, ZNF367, DEPDC1, AHRR, PIK3CD-AS2, ZNF878, IKZF3, OAS2, PI4K2B, CCT8, IKZF2, MIS18BP1, LGALS14, LINC01307, BFSP2, ZFP69B, NUP37, RAD51, PLK1,
RMI2, KIF20A, PLEKHG7, RACGAP1, FIGNL1, PGAM1, GSTCD, GLYATL1B, MIR3142HG, P2RY10, SNHG3, RAD54L, XXYLT1-AS2, POU2AF1, POLH, RNASEH2A, TNFSF9, ZNF625, MCOLN2, FIRRM, ZGRF1, EBI3, PRKDC, MCM5, CCDC18,
VRK1, GINS1, CBX3, CKS1B, FOXM1, CDC23, IL21R, MGAT2, LINC01056, KNTC1, PMAIP1, TICRR, SLC9A7, DNA2, UBL7-DT, IL23R, AURKA, TNFRSF8, LPXN, RPA3, RRM1, SUZ12, CD226, CD48, LINC00158,
GTF2H3, LMNB1, TK1, GCSAM, CDCA5, PGK1, GAPDH, SPDL1, PFAS, ARHGAP11B, AICDA, ZCCHC7, LTA, LINC00471, TIMELESS, BOLA2, KIF15, SEMA7A, ZNF318, FCER2, MTDH, INTS2, TNFRSF17, LDHA, TEX9,
EDEM1, CDC20, LINC01749, WNT10A, SPN, DEPDC4, SNRPE, MIR3681HG, OGFRP1, BCAS4, MIS18A, HMSD, HMGB2, ATAD2, RAB3GAP2, ZNF215, ACTR2, TNFSF11, TNF, UBR5, CCDC138, HAUS1, CKS2, SAAL1
